Organism: Homo sapiens
Source: ChEA3 tissue library, urinary
Content: genes co-expressed with the factor in samples of this tissue

Co-expressed genes (300):
SEMA4B, TMPRSS4, CTNND1, SLC14A1, PPFIBP2, TMC7, FAM174B, RP11-386M24.5, ANKRD50, ETV6, SNX33, RP11-354B3.1, MEAK7, SERINC5, RAPGEFL1, IKZF2, RPS12P26, SDR42E1, SLC68A2P, MST1R, BTBD16, ELK4, MAST4, CYB5R2, SPOCD1,
MYOF, USP31, INPP4B, SACK1F, DUOXA1, SH2D4A, RP11-507K12.1, NPAS2, FAT1, ST3GAL5, RP11-332O19.2, ARHGAP32, RPL18P10, SLC25A39P1, ATP8B1, MOB3C, RP11-56B16.1, DUOX1, FAM110C, CAST, DGKH, SGPL1, NDUFS5P1, TET2, KLF3,
MCTP2, NFAT5, REL, STAT6, FER1L4, SPG11, ENTPD3, RPS20P31, PLXNB3, RPL37P1, JMJD7-PLA2G4B, RAB11FIP1P1, PARP4, RP11-393I2.2, RP11-420B22.2, RHOT1P2, TRAK1, ANKMY1, DGKA, ZNF75BP, HAS3, NADSYN1, MARCKSL1P1, TCP11L2, TMEM63A,
SPATA31G1, AQP3, DTX2P1, SRPX2, EHBP1L1, CDC42EP3P1, RP1-315G1.1, ARID1B, KIAA1217, RP13-104F24.3, BRWD1P3, MAP3K5, TMEM154, COX6CP18, ABHD2, RP5-1049G16.4, TP63, CRIPTOP5, TATDN2P2, LNPEP, DENND2D, NIPAL2, RP11-420A21.1, ADGRF1, ZNF846,
ITPRIPL2, ZNF552, ADAM10, PTK6, SYTL2, ENTPD7, MAML3, FAT2, HIVEP2, CENPUP2, TEP1, ANKRD20A11P, PROM2, ACP6, TRERF1, SYTL1, ARAP2, RPS15AP34, TNFAIP2, SNX18P13, PLCH2, KRTAP5-7, SAMD12, TMEM181, RP11-274B21.1,
TRIM38, DDX18P5, RNF213, RP11-17E4.1, BAIAP2L1, CYP19A1, AHR, ATOSA, PTK2, RUNX1, RP1-95L4.2, ELF1, VPS13D, IRS1, AC006461.2, SPRED2, OSBPL2, KLF5, MICALL2, BNIP3P42, RIPK3, ARHGAP27, TMEM184A, ZNF440, GNPTAB,
KARS1P1, LRRFIP1, RP11-108A14.2, MCC, C3orf52, CYP3A5, BNIP3P26, RP11-325L12.5, RP11-270F18.2, RP11-295K3.1, SSH3, TRIM66, RAPH1, CTD-2381F24.1, LCOR, UGT1A13P, STK32A, ACOXL, RP11-629O1.4, BICDL2, RP11-793H13.12, NCOA3, DAPP1, ZNF217, CROT,
RPS12P20, SSH1, AAK1, INAVA, SLC38A2, ZFC3H1, TBC1D8, ZDHHC13, IKBKB, N4BP1, EHF, TBX3, FRY, CHD2, CRYBG1, ALS2CL, TSPAN14, FRYL, SH3TC2, RP13-104F24.1, ABCC3, RP11-391L3.5, RP11-274J7.3, SORL1, DUX4L50,
ZNF160, TSHZ2, GCSAM, CMYA5, SRC, GAPDHP42, SHH, CTD-2062A1.2, PLEKHA7, ANKRD20A5P, MR1, RP11-123C21.1, ANXA10, LHFPL2, EOGT, ZNF586, PIK3C2B, IFITM10, ERAP1, TOMM20P3, RP11-188C12.2, ITGA2, BNIP3P25, TNFRSF21, SLITRK6,
RP11-255H23.2, CARD11, ZBTB7C, RP11-927P21.5, SYT8, LONP2, NT5C2, STYK1, BCAS1, RP11-8L18.3, ADGRF4, BLCAP, RREB1, KRTAP5-9, RNF149, BNIP3P16, RNF111, IL4R, RP11-22B10.3, DUOXA2, HS3ST1, RP11-474D14.2, PRKY, FOSL2, PADI3,
SP1, SH3PXD2A, SHROOM2, AHNAK, RP11-631M21.7, PSD3, ZNF655, STON2, RALGAPB, SLK, SIDT1, SMG1, GCSAML, GAREM1, RP11-340C20.3, SACK1B, CYP24A1, BNIP3P10, MTCL1, WDR74, RPL7P25, PCED1CP, POLR2J2, ADGB, EMP2,
RASSF6, RPS27P1, BNIP3P8, RP11-351O1.4, DTX2, ENTPD4, INSYN2A, ARFGEF3, AGO4, FCHSD1, ARFGEF1, ZNF561, TYRO3P, PSMD10P1, CEMIP2, RP11-665C16.1, NF1, GRHL2, GSDMB, RP11-1070B7.3, IFNE, HECTD2, TMEM165, PLEKHN1, RP11-123C21.3

Transcription factor: SMAD3 (SMAD family member 3)
